Organism: Homo sapiens
Source: Comparative Toxicogenomics Database

Marker or mechanism genes (10):
- NOS3 (nitric oxide synthase 3): PMID 30026087
- ALB (albumin): PMID 30026087
- RELA (RELA proto-oncogene, NF-kB subunit): PMID 30026087
- MAPK14 (mitogen-activated protein kinase 14): PMID 30026087
- FGF15: PMID 28673684
- TGFB1 (transforming growth factor beta 1): PMID 30026087
- NOS2 (nitric oxide synthase 2): PMID 30026087
- NFE2L2 (NFE2 like bZIP transcription factor 2): PMID 30026087
- CYGB (cytoglobin): PMID 30026087
- KEAP1 (kelch like ECH associated protein 1): PMID 30026087

Disease: Hepatic Insufficiency
Identifier: MESH:D048550
